microRNA set: H2-T24
Species: Mus musculus
Database: miEAA, miRTarBase mature

microRNAs (14):
mmu-miR-3077-3p, mmu-miR-3089-5p, mmu-miR-1194, mmu-miR-546, mmu-miR-3106-5p, mmu-miR-5133, mmu-miR-122-5p, mmu-miR-3471, mmu-miR-493-3p, mmu-miR-1224-5p, mmu-miR-5114, mmu-miR-1195, mmu-miR-3475-3p, mmu-miR-24-3p
